Relations of Homo sapiens SNRPN in MSigDB transcription factor motif sets, through Pathway Commons

SNRPN has its expression controlled by NRF1; YY1.